branched, elongated, multiseptate cell
Schizosaccharomyces pombe, PomBase single-locus phenotype annotations

A cell morphology phenotype observed in the vegetative growth phase of the life cycle in which a cell forms one or more branches near a septum, is elongated, and has more than one septum.

Identifier: FYPO:0000134
Synonyms: branched, elongated, multiseptate cell during vegetative growth; branched, long, multiseptate cell
Parent terms: is a elongated multiseptate vegetative cell; is a branched, elongated, septated cell
Child terms with annotated genes: inviable branched, elongated, multiseptate vegetative cell (5); viable branched, elongated, multiseptate vegetative cell (7); branched, curved, elongated, multiseptate vegetative cell (2)

Genes whose perturbation gives this phenotype (19):
- med31 (mediator complex subunit Med31): sep10-412 (unknown, Not assayed or wild type, microscopy) PMID:10392445
- pps1 (CDP-diacylglycerol-serine O-phosphatidyltransferase Pps1): pps1delta (deletion, microscopy) PMID:17905925; pps1+ (wild_type, Overexpression, microscopy) PMID:17905925
- imp2 (F-BAR domain protein Imp2): imp2delta (deletion, microscopy) PMID:16772338
- lsd1 (histone demethylase SWIRM1): lsd1-deltaHMG (partial_amino_acid_deletion, Knockdown, microscopy) PMID:32295063
- sak1 (DNA-binding transcription factor Sak1): sak1-891 (unknown, Not assayed or wild type, microscopy) PMID:15507118
- spt8 (SAGA complex subunit Spt8): sep9-307 (partial_nucleotide_deletion, Not assayed or wild type, microscopy) PMID:10392445
- nup211 (nucleoporin nup211): nup211+ (wild_type, Knockdown, microscopy) PMID:39666777
- cnb1 (calcineurin regulatory subunit B): cnb1delta (deletion, microscopy) PMID:15657058; cnb1delta (deletion, microscopy) PMID:23956092
- bgs1 (primary septum and spore wall linear 1,3-beta-glucan synthase catalytic subunit Bgs1): cps1-12 (unknown, microscopy) PMID:9401022
- fkh2 (DNA-binding forkhead transcription factor Fkh2): fkh2delta (deletion, microscopy) PMID:15302827
- ppb1 (calcium-dependent serine/threonine protein phosphatase calcineurin catalytic subunit Ppb1): ppb1delta (deletion, microscopy) PMID:15657058
- spt20 (SAGA complex subunit Spt20): spt20delta (deletion, microscopy) PMID:25015293
- lsd2 (histone demethylase SWIRM2): lsd2-deltaC (partial_amino_acid_deletion, Knockdown, microscopy) PMID:32295063
- med8 (RNA polymerase II mediator complex subunit Med8): sep15-598 (unknown, Not assayed or wild type, microscopy) PMID:10392445
- cwf14 (regulator Swf14): cwf14-1 (disruption, Not assayed or wild type, microscopy) PMID:41227381
- med18 (mediator complex subunit Med18): sep11-556 (unknown, Not assayed or wild type, microscopy) PMID:10392445
- klp3 (kinesin-like protein Klp3): klp3+ (wild_type, Overexpression, microscopy) PMID:12132578
- med15 (mediator complex subunit Med15): gal11-879 (unknown, Not assayed or wild type, microscopy) PMID:15507118
- nda3 (beta-1 tubulin): nda3-KM311 (amino_acid_mutation, Not assayed or wild type, microscopy) PMID:6094012

Further genes annotated to more specific terms (11):
act1, ase1, cdr2, hos2, mrp1, myo2, pck1, pmk1, rho1, sep1, skb15
